Relations of Homo sapiens ABCA7 in curated interaction databases, through Pathway Commons

ABCA7 interacts with ADRB2 (IntAct/BioGRID) [PMID 28298427]; ALKBH4 (BioGRID) [PMID 33961781]; C3orf52 (BioGRID) [PMID 33961781]; C5AR2 (IntAct/BioGRID) [PMID 28298427]; GABRA3 (IntAct/BioGRID) [PMID 28514442, 33961781]; GSK3B (HPRD) [PMID 16198352]; HNRNPD (IntAct/BioGRID) [PMID 26496610]; HTR3A (IntAct/BioGRID) [PMID 28514442, 33961781]; LLGL2 (IntAct/BioGRID) [PMID 26496610]; MAPK1 (HPRD) [PMID 16198352]; MARCHF4 (BioGRID) [PMID 33961781]; NFYB (HPRD) [PMID 9442396]; PCBP2 (HPRD) [PMID 8871564]; RALA (HPRD) [PMID 15592429]; SGTB (IntAct/BioGRID) [PMID 26496610]; SNX27 (BioGRID) [PMID 34315543]; SORT1 (IntAct/BioGRID) [PMID 26496610]; SYNCRIP (IntAct/BioGRID) [PMID 26496610]; TAF1 (BioGRID) [PMID 31753913]; TGOLN2 (BioGRID) [PMID 35696571]; TMC4 (BioGRID) [PMID 33961781]; TMEM106A (BioGRID) [PMID 33961781]; TOP3B (BioGRID) [PMID 35748872]; TSPAN16 (BioGRID) [PMID 33961781]; TTYH1 (BioGRID) [PMID 33961781].
ABCA7 interacts with VEGFA (HPRD) [PMID 16198352].